extrahepatic cholestasis
Caenorhabditis elegans, Alliance of Genome Resources disease annotations

A cholestasis resulting from causes located in bile ducts outside the liver.

Identifier: DOID:13619
Synonyms: extrahepatic bile duct obstruction; extrahepatic biliary stasis; extrahepatic obstructive biliary disease
Parent terms: is a cholestasis
Evidence codes: IEA electronic annotation

Associated genes (23):
- nhr-159 (NR LBD domain-containing protein;Nuclear Hormone Receptor family): implicated via orthology, IEA based on Nr1h4 (Rno) | marker via orthology, IEA based on Nr1h4 (Rno)
- nhr-253 (Nuclear Hormone Receptor family): marker via orthology, IEA based on Nr1h4 (Rno) | implicated via orthology, IEA based on NR1H4 (Hsa), Nr1h4 (Rno)
- hmgs-1 (Hydroxymethylglutaryl-CoA synthase): marker via orthology, IEA based on Hmgcs2 (Rno)
- mrp-6 (Multidrug resistance-associated protein lethal(2)03659): marker via orthology, IEA based on Abcc4 (Rno)
- F46A8.5 (Galectin): marker via orthology, IEA based on Lgals1 (Rno)
- npr-24 (G-protein coupled receptors family 1 profile domain-containing protein): marker via orthology, IEA based on Oprm1 (Rno)
- nhr-189 (Nuclear Hormone Receptor family): implicated via orthology, IEA based on Nr1h4 (Rno) | marker via orthology, IEA based on Nr1h4 (Rno)
- F49F1.9 (Galectin): marker via orthology, IEA based on Lgals1 (Rno)
- abt-2 (ABC transporter domain-containing protein): marker via orthology, IEA based on Abca1 (Rno)
- nhr-188 (Nuclear Hormone Receptor family): implicated via orthology, IEA based on Nr1h4 (Rno) | marker via orthology, IEA based on Nr1h4 (Rno)
- C27C7.5 (Galectin): marker via orthology, IEA based on Lgals1 (Rno)
- K05F1.6 (Major facilitator superfamily (MFS) profile domain-containing protein): marker via orthology, IEA based on Slc22a1 (Rno), Slc22a2 (Rno)
- F49F1.10 (Galectin): marker via orthology, IEA based on Lgals1 (Rno)
- F46A8.8 (Galectin): marker via orthology, IEA based on Lgals1 (Rno)
- nhr-221 (Nuclear Hormone Receptor family): implicated via orthology, IEA based on NR1H4 (Hsa)
- skn-1 (BZIP domain-containing protein;Protein skinhead-1): marker via orthology, IEA based on Nfe2l2 (Rno)
- sknr-1 (BZIP domain-containing protein): marker via orthology, IEA based on Nfe2l2 (Rno)
- F49F1.18 (Galectin): marker via orthology, IEA based on Lgals1 (Rno)
- F46A8.4 (Galectin): marker via orthology, IEA based on Lgals1 (Rno)
- nhr-166 (Nuclear Hormone Receptor family): implicated via orthology, IEA based on NR1H4 (Hsa)
- cyp-44A1 (putative cytochrome P450 CYP44): marker via orthology, IEA based on Cyp27a1 (Rno)
- F59F5.3 (Protein kinase domain-containing protein): implicated via orthology, IEA based on Pdgfrb (Rno)
- oct-1 (Organic cation transporter 1): marker via orthology, IEA based on Slc22a1 (Rno), Slc22a2 (Rno)
